Cutis marmorata
Homo sapiens, Enrichr library DisGeNET

Set type: genes associated with a disease
Resource: https://www.disgenet.org

Genes (46):
- DDX11 (DEAD/H-box helicase 11)
- PLG (plasminogen)
- ELN (elastin)
- FBN1 (fibrillin 1)
- RAD21 (RAD21 cohesin complex component)
- AGXT (alanine--glyoxylate aminotransferase)
- FOXE3 (forkhead box E3)
- PTDSS1 (phosphatidylserine synthase 1)
- NOTCH1 (notch receptor 1)
- NFIX (nuclear factor I X)
- TGFB2 (transforming growth factor beta 2)
- NIPBL (NIPBL cohesin loading factor)
- RNF113A (ring finger protein 113A)
- FTO (FTO alpha-ketoglutarate dependent dioxygenase)
- PIK3CA (phosphatidylinositol-4,5-bisphosphate 3-kinase catalytic subunit alpha)
- MYLK (myosin light chain kinase)
- TGFBR1 (transforming growth factor beta receptor 1)
- KMT2A (lysine methyltransferase 2A)
- STING1 (stimulator of interferon response cGAMP interactor 1)
- MYH11 (myosin heavy chain 11)
- DHCR7 (7-dehydrocholesterol reductase)
- CBS (cystathionine beta-synthase)
- PRKG1 (protein kinase cGMP-dependent 1)
- EOGT (EGF domain specific O-linked N-acetylglucosamine transferase)
- NFIA (nuclear factor I A)
- RNPC3 (RNA binding region (RNP1, RRM) containing 3)
- ARID1B (AT-rich interaction domain 1B)
- SETD5 (SET domain containing 5)
- ADA2 (adenosine deaminase 2)
- TGFB3 (transforming growth factor beta 3)
- TGFBR2 (transforming growth factor beta receptor 2)
- MFAP5 (microfibril associated protein 5)
- SMC1A (structural maintenance of chromosomes 1A)
- PDSS1 (decaprenyl diphosphate synthase subunit 1)
- HDAC8 (histone deacetylase 8)
- RBPJ (recombination signal binding protein for immunoglobulin kappa J region)
- SOX18 (SRY-box transcription factor 18)
- LOX (lysyl oxidase)
- DLL4 (delta like canonical Notch ligand 4)
- DOCK6 (dedicator of cytokinesis 6)
- SMC3 (structural maintenance of chromosomes 3)
- AKT3 (AKT serine/threonine kinase 3)
- ARHGAP31 (Rho GTPase activating protein 31)
- ACTA2 (actin alpha 2, smooth muscle)
- RPS6KA3 (ribosomal protein S6 kinase A3)
- SMAD3 (SMAD family member 3)
